# ERCC6 (ERCC excision repair 6, chromatin remodeling factor) (part 1 of 2)

Organism: Homo sapiens
Source: TFLink, small- and large-scale evidence

Targets (7167):
A1BG, A2M, AAAS, AACS, AAGAB, AAK1, AARD, AARS2, AARSD1, AASDHPPT, AASS, AATF, ABCA2, ABCA5, ABCA7, ABCB10, ABCB9, ABCC1, ABCC10, ABCC11, ABCC12, ABCC4, ABCC5, ABCC8, ABCD1,
ABCD3, ABCE1, ABCF1, ABCG1, ABCG2, ABCG4, ABHD11, ABHD12B, ABHD13, ABHD14B, ABHD17A, ABHD17B, ABHD3, ABHD4, ABHD5, ABI3BP, ABITRAM, ABL2, ABLIM2, ABLIM3, ABRACL, ABRAXAS1, ACAA1, ACACA, ACACB,
ACAD10, ACAD11, ACADM, ACAP2, ACAP3, ACAT1, ACBD3, ACBD4, ACBD5, ACBD7, ACCS, ACER3, ACIN1, ACKR2, ACO1, ACOT11, ACOT13, ACOT7, ACOT8, ACOX1, ACOX3, ACOXL, ACP1, ACR, ACSF2,
ACSF3, ACSL3, ACSL4, ACSS2, ACSS3, ACTB, ACTG1, ACTN1, ACTN4, ACTR10, ACTR1A, ACTR1B, ACTR2, ACTR3, ACTR5, ACTR6, ACVR1B, ACVR2A, ACY1, ACYP1, ACYP2, ADAD1, ADAM11, ADAM15, ADAM17,
ADAM19, ADAM32, ADAM9, ADAMTS1, ADAMTS12, ADAMTS14, ADAMTS3, ADAMTS5, ADAMTS6, ADAMTS7, ADAMTSL3, ADAMTSL4, ADAP1, ADAP2, ADAR, ADAT1, ADAT2, ADCK1, ADCK2, ADCY3, ADCY4, ADCY6, ADCY7, ADCY9, ADD1,
ADGRA3, ADGRB2, ADGRB3, ADGRD1, ADGRE3, ADGRF3, ADGRG1, ADGRL2, ADH5, ADHFE1, ADIPOR1, ADIPOR2, ADK, ADM, ADNP, ADNP2, ADO, ADORA2A, ADORA2B, ADPGK, ADPRS, ADRM1, ADTRP, AEBP2, AEN,
AFAP1L1, AFF1, AFF3, AFF4, AFG3L2, AFP, AFTPH, AGAP1, AGAP3, AGBL1, AGBL5, AGFG2, AGK, AGL, AGMAT, AGO1, AGO3, AGO4, AGPAT3, AGPAT4, AGPAT5, AGPS, AGTPBP1, AHCY, AHCYL1,
AHCYL2, AHI1, AHNAK, AHR, AHRR, AHSA1, AIDA, AIF1L, AIFM2, AIFM3, AIMP2, AK1, AK2, AK3, AK4, AK5, AK7, AKAP1, AKAP10, AKAP3, AKAP5, AKAP7, AKAP8, AKIRIN1, AKNA,
AKR1A1, AKR1D1, AKT1S1, AKT2, AKT3, AKTIP, ALAD, ALCAM, ALDH16A1, ALDH1A2, ALDH1B1, ALDH1L1, ALDH3A1, ALDH3A2, ALDH4A1, ALDH7A1, ALDOA, ALDOC, ALG1, ALG10B, ALG2, ALG3, ALG5, ALG6, ALG9,
ALKAL1, ALKBH4, ALKBH5, ALKBH7, ALOX5AP, ALOXE3, ALPK1, ALS2, ALYREF, AMBRA1, AMD1, AMDHD1, AMDHD2, AMFR, AMIGO1, AMIGO2, AMOTL2, AMPD2, AMPH, AMZ2, ANAPC10, ANAPC11, ANAPC13, ANAPC2, ANAPC4,
ANAPC7, ANG, ANGEL1, ANGEL2, ANGPT1, ANGPT2, ANGPTL2, ANGPTL4, ANGPTL6, ANHX, ANKAR, ANKDD1A, ANKEF1, ANKFY1, ANKH, ANKHD1, ANKIB1, ANKLE2, ANKRD1, ANKRD10, ANKRD11, ANKRD12, ANKRD13A, ANKRD13B, ANKRD13C-DT,
ANKRD17, ANKRD18B, ANKRD24, ANKRD29, ANKRD31, ANKRD33B, ANKRD34A, ANKRD35, ANKRD36, ANKRD40, ANKRD42, ANKRD49, ANKRD50, ANKRD52, ANKRD54, ANKRD60, ANKS1A, ANKS3, ANKS6, ANKZF1, ANLN, ANO10, ANO2, ANO6, ANO8,
ANP32A, ANP32E, ANPEP, ANTKMT, ANTXR2, ANXA11, ANXA2, ANXA3, ANXA4, ANXA5, ANXA6, ANXA7, AOPEP, AOX1, AP1AR, AP1B1, AP1G1, AP1G2, AP1M2, AP1S1, AP2A1, AP2M1, AP2S1, AP3D1, AP3M1,
AP3M2, AP3S1, AP3S2, AP4B1, AP4M1, AP4S1, AP5M1, AP5S1, APAF1, APBB2, APBB3, APC2, APCDD1L, APEH, APEX2, APH1A, APH1B, APIP, APLF, APLP1, APMAP, APOA5, APOBEC3D, APOLD1, APOOL,
APP, APPL1, APPL2, APTX, AQP7, ARB2A, AREG, AREL1, ARF1, ARF3, ARF6, ARFIP1, ARHGAP1, ARHGAP10, ARHGAP18, ARHGAP21, ARHGAP23, ARHGAP25, ARHGAP26, ARHGAP28, ARHGAP29, ARHGAP33, ARHGAP4, ARHGAP40, ARHGAP5,
ARHGDIA, ARHGEF1, ARHGEF11, ARHGEF17, ARHGEF19, ARHGEF2, ARHGEF25, ARHGEF37, ARHGEF39, ARHGEF40, ARHGEF9, ARID1A, ARID1B, ARID3A, ARID3B, ARID4A, ARID5A, ARIH1, ARIH2OS, ARK2N, ARL1, ARL14EP, ARL16, ARL4A, ARL4D,
ARL5A, ARL6IP4, ARL6IP5, ARL6IP6, ARMC1, ARMC10, ARMC2, ARMC5, ARMC6, ARMC8, ARMC9, ARMCX2, ARMH1, ARMH3, ARMH4, ARNT, ARNT2, ARPC1A, ARPC3, ARPC4, ARPC4-TTLL3, ARPIN, ARPIN-AP3S2, ARPP19, ARRB2,
ARRDC2, ARRDC3, ARSI, ARSJ, ARV1, ARVCF, ASAH2B, ASAP1, ASAP2, ASAP3, ASB1, ASB13, ASB6, ASCC2, ASF1A, ASF1B, ASH2L, ASIC2, ASL, ASPH, ASPHD1, ASPSCR1, ASRGL1, ASXL1, ASXL2,
ATAD2, ATAD2B, ATAD5, ATAT1, ATE1, ATF3, ATF4, ATF5, ATF6, ATF7-NPFF, ATF7IP, ATG10, ATG101, ATG12, ATG13, ATG14, ATG16L2, ATG3, ATG9A, ATIC, ATL2, ATL3, ATM, ATMIN, ATN1,
ATOSA, ATOSB, ATOX1, ATP10D, ATP11B, ATP11C, ATP13A2, ATP13A3, ATP1A1, ATP1A2, ATP1B3, ATP23, ATP2A2, ATP2B1, ATP2B4, ATP2C1, ATP2C2, ATP5F1A, ATP5F1B, ATP5F1D, ATP5F1E, ATP5MC2, ATP5MC3, ATP5MJ, ATP5PB,
ATP5PD, ATP5PF, ATP5PO, ATP6AP2, ATP6V0A1, ATP6V0B, ATP6V0C, ATP6V0D1, ATP6V0E2, ATP6V1B2, ATP6V1C2, ATP6V1D, ATP6V1E2, ATP6V1F, ATP6V1G1, ATP6V1G3, ATP6V1H, ATP8A1, ATP8B2, ATP9B, ATPAF1, ATPAF2, ATPSCKMT, ATR, ATRAID,
ATRIP, ATRX, ATXN10, ATXN1L, ATXN2L, ATXN7, ATXN7L1, ATXN7L2, ATXN7L3, ATXN7L3B, AURKC, AUTS2, AVEN, AVL9, AVPR1A, AVPR1B, AXL, AZIN1, AZIN2, B3GALNT2, B3GAT3, B3GLCT, B3GNT2, B3GNT7, B4GALNT1,
B4GALNT2, B4GALNT3, B4GALT3, B4GALT4, B4GALT5, B4GALT7, B4GAT1, B9D1, BAALC, BABAM2, BACE1, BACH1, BAD, BAG2, BAG3, BAG5, BAMBI, BANF1, BANP, BAP18, BARD1, BAX, BAZ2A, BAZ2B, BBC3,
BBIP1, BBS2, BBS4, BBX, BCAN, BCAP29, BCAP31, BCAR3, BCAS4, BCAT2, BCDIN3D, BCL10, BCL2, BCL2A1, BCL2L1, BCL2L11, BCL2L12, BCL2L13, BCL2L2, BCL3, BCL6, BCL7A, BCL7B, BCL7C, BCL9L,
BCLAF1, BCS1L, BDH1, BDKRB2, BDNF, BEAN1, BECN1, BEND3, BEND6, BEND7, BFSP2, BGLAP, BHLHE41, BICC1, BICD1, BICD2, BICRA, BICRAL, BID, BIN1, BIN3, BIRC2, BIRC3, BIRC5, BIRC6,
BIVM, BLCAP, BLM, BLMH, BLOC1S1, BLOC1S3, BLTP1, BLTP3A, BLVRA, BMAL1, BMI1, BMP1, BMP2, BMP3, BMP4, BMPER, BNC1, BNC2, BNIP1, BNIP2, BNIP3, BNIP3L, BOC, BOD1, BOD1L1,
BOLA1, BOLA3, BOP1, BORA, BORCS7, BORCS7-ASMT, BORCS8, BPNT1, BPTF, BRAF, BRAT1, BRCA1, BRCA2, BRD2, BRD3, BRD3OS, BRD4, BRD9, BRF1, BRINP1, BRINP3, BRIX1, BRK1, BRME1, BRMS1,
BROX, BRSK1, BRWD1, BSCL2, BSDC1, BSG, BSPRY, BTBD1, BTBD19, BTBD2, BTBD3, BTBD6, BTBD7, BTBD9, BTD, BTF3L4, BTG2, BTG3, BTRC, BUD31, BYSL, BZW1, C10orf143, C10orf67, C10orf90,
C11orf24, C11orf87, C11orf91, C11orf98, C12orf42, C12orf76, C14orf119, C14orf132, C14orf93, C15orf61, C16orf86, C17orf113, C17orf58, C17orf75, C18orf21, C18orf32, C19orf12, C19orf38, C19orf47, C19orf48P, C19orf53, C19orf67, C1orf146, C1orf159, C1orf174,
C1orf21, C1orf216, C1orf35, C1orf52, C1orf53, C1orf56, C1orf74, C1QBP, C1QL4, C1QTNF1, C1QTNF6, C1RL, C1S, C2, C20orf144, C21orf58, C21orf91, C2CD2L, C2CD5, C2orf15, C2orf42, C2orf81, C2orf92, C3orf18, C3orf38,
C3orf70, C3orf85, C4orf36, C4orf46, C5orf22, C5orf24, C5orf63, C6orf132, C6orf136, C6orf47, C6orf52, C6orf62, C6orf89, C7orf25, C8G, C8orf44, C8orf58, C8orf76, C9, C9orf40, C9orf43, C9orf50, C9orf72, C9orf78, C9orf85,
CA11, CA2, CA9, CAAP1, CAB39, CABIN1, CABLES2, CACHD1, CACNA1A, CACNA1C, CACNA1G, CACNA2D1, CACNA2D4, CACNB2, CACNB4, CACTIN, CAD, CALCB, CALCOCO2, CALD1, CALHM3, CALHM5, CALM1, CALM2, CALM3,
CALR, CAMK1, CAMK1D, CAMK2D, CAMK2N1, CAMK4, CAMKK1, CAMKK2, CAMKMT, CAMSAP2, CAMTA1, CAMTA2, CAND1, CANT1, CAP1, CAPG, CAPN1, CAPN15, CAPN2, CAPN3, CAPN5, CAPN7, CAPNS1, CAPRIN2, CAPS2,
CARD11, CARD19, CARF, CARINH, CARM1, CARMIL1, CARMIL2, CARS2, CASC3, CASKIN2, CASP2, CASP3, CASP6, CASP7, CASP9, CAST, CASTOR3P, CASZ1, CATSPERG, CATSPERH, CAV1, CAV2, CBFA2T2, CBLB, CBX3,
CBX6, CBX7, CBY1, CC2D1A, CCAR2, CCDC102B, CCDC106, CCDC107, CCDC110, CCDC112, CCDC117, CCDC12, CCDC122, CCDC126, CCDC127, CCDC13, CCDC137, CCDC14, CCDC144A, CCDC144NL, CCDC146, CCDC149, CCDC157, CCDC159, CCDC167,
CCDC18, CCDC191, CCDC24, CCDC25, CCDC28B, CCDC3, CCDC34, CCDC38, CCDC43, CCDC51, CCDC7, CCDC71, CCDC71L, CCDC77, CCDC8, CCDC82, CCDC88A, CCDC88B, CCDC89, CCDC9, CCDC91, CCDC92, CCDC97, CCHCR1, CCL27,
CCM2L, CCN1, CCN2, CCN5, CCNA2, CCND1, CCND2, CCND3, CCNE2, CCNG2, CCNI, CCNL1, CCNT2, CCNY, CCNYL1, CCP110, CCR1, CCR10, CCSAP, CCT2, CCT5, CCT6A, CCT7, CCT8, CD163,
CD24, CD247, CD248, CD2BP2, CD300A, CD300LG, CD320, CD34, CD40, CD44, CD46, CD5, CD55, CD59, CD63, CD7, CD72, CD81, CD84, CD8A, CDAN1, CDC123, CDC14B, CDC20, CDC25B,
CDC25C, CDC27, CDC37, CDC37L1, CDC42, CDC42BPG, CDC42EP3, CDC42EP4, CDC42SE1, CDC42SE2, CDC45, CDC50A, CDC73, CDCA2, CDCA3, CDCA5, CDH18, CDH20, CDH22, CDH3, CDH6, CDHR2, CDHR3, CDK11B, CDK13,
CDK14, CDK15, CDK16, CDK17, CDK18, CDK19, CDK2, CDK20, CDK2AP1, CDK3, CDK5R1, CDK5R2, CDK5RAP1, CDK5RAP3, CDK6, CDK7, CDK9, CDKAL1, CDKL1, CDKL5, CDKN1A, CDKN1B, CDKN1C, CDKN2A, CDKN2AIP,
CDKN2B, CDKN2C, CDKN2D, CDKN3, CDON, CDPF1, CDS1, CDT1, CDV3, CDX1, CEACAM19, CEBPB, CEBPD, CEBPG, CEBPZOS, CELF1, CELF6, CEMP1, CENATAC, CENPA, CENPB, CENPBD1P, CENPE, CENPF, CENPN,
CENPO, CENPP, CENPQ, CENPS, CENPS-CORT, CENPT, CENPV, CENPX, CEP120, CEP126, CEP128, CEP170, CEP192, CEP250, CEP350, CEP55, CEP57, CEP63, CEP68, CEP70, CEP78, CEP83, CEPT1, CERK, CERS2,
CES2, CETN3, CFAP100, CFAP119, CFAP210, CFAP221, CFAP251, CFAP263, CFAP298, CFAP298-TCP10L, CFAP410, CFAP418, CFAP43, CFAP44, CFAP45, CFAP57, CFAP61, CFAP77, CFAP97, CFAP97D2, CFL2, CFLAR, CGGBP1, CGRRF1, CHAF1A,
CHAF1B, CHAMP1, CHCHD3, CHCHD7, CHD2, CHD4, CHD8, CHD9, CHERP, CHFR, CHGB, CHIC2, CHID1, CHLSN, CHM, CHMP1B, CHMP2A, CHMP3, CHMP4A, CHMP4B, CHMP6, CHMP7, CHN1, CHPF2, CHPT1,
CHRD, CHRM1, CHST10, CHST11, CHST13, CHSY1, CHTF18, CHTF8, CHTOP, CHUK, CIAO1, CIAO2B, CIART, CIB2, CIBAR2, CIC, CIDEA, CILP2, CIMAP1B, CIMIP5, CINP, CIP2A, CIRBP, CISD2, CISD3,
CISH, CITED2, CKAP2, CKAP2L, CKAP4, CKB, CKLF, CKLF-CMTM1, CKS1B, CKS2, CLASP1, CLASP2, CLASRP, CLCN3, CLCN6, CLDN10, CLDN12, CLDN17, CLDN6, CLDND1, CLEC11A, CLEC16A, CLEC2D, CLEC4M, CLIC1,
CLIC4, CLIC5, CLK1, CLK2, CLK3, CLMB, CLMP, CLN6, CLN8, CLNS1A, CLOCK, CLP1, CLPB, CLPTM1, CLPTM1L, CLSTN1, CLTA, CLTB, CLTC, CLTCL1, CMBL, CMC2, CMIP, CMKLR2, CMPK1,
CMTM3, CMTM4, CMTM7, CMTR1, CMTR2, CMYA5, CNBD2, CNBP, CNEP1R1, CNGA1, CNGB1, CNIH2, CNIH3, CNN3, CNNM4, CNOT1, CNOT11, CNOT12, CNOT2, CNOT4, CNOT6L, CNOT7, CNOT9, CNP, CNPPD1,
CNRIP1, CNST, CNTN3, CNTNAP2, COA3, COA4, COA5, COA6, COA7, COA8, COASY, COCH, COG1, COG2, COG3, COG4, COG5, COG8, COIL, COL11A2, COL12A1, COL14A1, COL16A1, COL18A1, COL19A1,
COL1A1, COL21A1, COL24A1, COL27A1, COL3A1, COL4A1, COL4A2, COL5A1, COL6A1, COL6A2, COL7A1, COL9A2, COLGALT1, COLQ, COMMD1, COMMD10, COMMD3, COMMD3-BMI1, COMMD7, COMT, COP1, COPG2, COPRS, COPS2, COPS3,
COPS5, COPS6, COPS7A, COPS7B, COPS8, COPZ1, COPZ2, COQ10A, COQ7, COQ8A, COQ8B, CORO1C, CORO2B, CORO6, CORO7, COX10, COX15, COX16, COX17, COX18, COX20, COX4I2, COX5A, COX5B, COX6C,
COX7A2L, COX7B, COX7C, COXFA4L2, CPA4, CPAP, CPD, CPEB1, CPEB2, CPEB3, CPEB4, CPED1, CPLANE1, CPLANE2, CPLX1, CPM, CPNE2, CPNE8, CPOX, CPSF1, CPSF3, CPSF7, CPT1C, CPT2, CRABP2,
CRACD, CRACDL, CRADD, CRAMP1, CRAT, CRBN, CREB3, CREB3L2, CREB3L4, CREB5, CREBBP, CREBZF, CREG1, CREG2, CRELD2, CREM, CRIM1, CRIP2, CRIPAK, CRIPT, CRISPLD2, CRLF3, CRTC1, CRTC2, CRTC3,
CRY1, CRY2, CRYBG1, CRYBG2, CRYBG3, CRYL1, CRYZL1, CS, CSF1, CSGALNACT2, CSK, CSKMT, CSMD2, CSNK1A1, CSNK1D, CSNK1E, CSNK1G1, CSNK1G2, CSNK2A2, CSNK2B, CSPG4, CSPP1, CSRNP2, CSRP2, CSTF1,
CSTF2T, CSTPP1, CT62, CTAGE1, CTBS, CTC1, CTCF, CTDP1, CTDSPL, CTF1, CTH, CTHRC1, CTIF, CTNNB1, CTNNBIP1, CTNND2, CTPS1, CTR9, CTSA, CTSB, CTSC, CTSF, CTSH, CTSL, CTSS,
CTTN, CTTNBP2, CTU2, CUEDC1, CUL2, CUL3, CUL4A, CUL7, CUL9, CUTC, CWC15, CWC22, CWC25, CWF19L2, CXCL2, CXCL3, CXCL8, CXorf38, CXXC5, CYB561A3, CYB561D1, CYB5D1, CYB5D2, CYB5R3, CYB5R4,
CYBA, CYBC1, CYBRD1, CYC1, CYLD, CYP1B1, CYP20A1, CYP27B1, CYP2J2, CYP2U1, CYP46A1, CYRIB, CYTH1, CYTH2, CYTH3, CYYR1, CZIB, D2HGDH, DAAM1, DAB2, DAB2IP, DACT1, DAG1, DAGLA, DAGLB,
DALRD3, DAP3, DAPK2, DARS1, DAZAP1, DAZAP2, DAZL, DBF4, DBF4B, DBI, DBN1, DBNDD1, DBNDD2, DBNL, DBP, DCAF1, DCAF11, DCAF12, DCAF16, DCAF4, DCAF5, DCAF6, DCAF8, DCAKD, DCBLD2,
DCK, DCLK2, DCLRE1A, DCLRE1B, DCLRE1C, DCP1B, DCTD, DCTN1, DCTN3, DCTN4, DCUN1D1, DCUN1D2, DCUN1D3, DCUN1D4, DDAH1, DDB1, DDB2, DDHD1, DDHD2, DDI1, DDI2, DDIAS, DDIT3, DDIT4L, DDR1,
DDX1, DDX11, DDX17, DDX18, DDX19B, DDX23, DDX24, DDX25, DDX28, DDX31, DDX39A, DDX3X, DDX41, DDX46, DDX47, DDX5, DDX51, DDX54, DDX55, DDX59, DDX60L, DEAF1, DECR1, DECR2, DEDD,
DEF6, DEFB121, DEFB124, DEGS2, DEK, DENND11, DENND1A, DENND1B, DENND2D, DENND4A, DENND5B, DENND6A, DENND6B, DENR, DEPDC1, DEPDC4, DEPDC5, DERA, DERL1, DERPC, DESI2, DET1, DEUP1, DFFB, DGAT1,
DGCR8, DGKA, DGKD, DGKE, DGKH, DGKQ, DGKZ, DGUOK, DHCR24, DHCR7, DHFR, DHODH, DHPS, DHRS12, DHRS13, DHRS3, DHRS7, DHRS7B, DHTKD1, DHX16, DHX29, DHX30, DHX33, DHX34, DHX36,
DHX40, DIABLO, DIAPH1, DIAPH3, DIDO1, DIP2A, DIP2B, DIP2C, DIPK1A, DIPK2A, DIS3, DIS3L, DISC1, DISP2, DKK3, DKKL1, DLC1, DLEU1, DLG2, DLG3, DLG5, DLGAP4, DLGAP5, DLST, DLX1,
DLX2, DLX4, DMAC2L, DMAP1, DMC1, DMGDH, DMKN, DMPK, DMRTB1, DMTF1, DMWD, DMXL1, DMXL2, DNAAF1, DNAAF10, DNAAF19, DNAAF3, DNAAF8, DNAH10, DNAH17, DNAH7, DNAI1, DNAI4, DNAI7, DNAJA1,
DNAJA2, DNAJA3, DNAJB1, DNAJB11, DNAJB12, DNAJB13, DNAJB14, DNAJB2, DNAJB4, DNAJB5, DNAJC1, DNAJC10, DNAJC11, DNAJC13, DNAJC14, DNAJC18, DNAJC2, DNAJC22, DNAJC25, DNAJC25-GNG10, DNAJC27, DNAJC28, DNAJC3, DNAJC4, DNAJC5,
DNAJC6, DNAJC7, DNAL1, DNAL4, DNASE1, DNLZ, DNM1, DNMBP, DNMT1, DNMT3A, DNMT3B, DNPEP, DNPH1, DNTTIP1, DNTTIP2, DOC2A, DOCK2, DOCK4, DOCK5, DOCK7, DOK1, DOK4, DONSON, DOP1B, DORIP1,
DOT1L, DPF1, DPF2, DPF3, DPH5, DPH6, DPH7, DPP3, DPP4, DPP8, DPP9, DPY19L1, DPY19L2, DPY19L3, DPY19L4, DPYD, DR1, DRAM1, DRAM2, DRAP1, DRC1, DRC10, DRC3, DRC4, DRC5,
DRC9, DRG1, DRG2, DROSHA, DSCAML1, DSCC1, DSE, DST, DSTYK, DTD2, DTNB, DTNBP1, DTWD1, DTWD2, DTX3, DTX3L, DUS1L, DUS2, DUS4L, DUSP1, DUSP10, DUSP14, DUSP15, DUSP16, DUSP18,
DUSP19, DUSP23, DUSP3, DUSP4, DUSP5, DUSP6, DUSP7, DUSP8, DVL1, DVL2, DVL3, DXO, DYM, DYNC1H1, DYNC1I2, DYNC1LI1, DYNC1LI2, DYNC2H1, DYNC2I2, DYNLL1, DYNLRB1, DYNLT2B, DYNLT3, DYNLT5, DYRK1A,
DYRK1B, DYRK2, DYRK3, DYRK4, DYSF, DYTN, DZANK1, DZIP1L, E2F4, E2F6, EAF1, EAPP, EARS2, EBAG9, EBF2, EBF4, EBNA1BP2, EBPL, ECD, ECE1, ECE2, ECHDC1, ECHDC2, ECI1, ECM1,
ECPAS, ECSIT, EDA2R, EDARADD, EDC4, EDDM13, EDEM3, EDF1, EDIL3, EEA1, EED, EEF1A1, EEF1AKMT3, EEF1AKMT4, EEF1AKMT4-ECE2, EEF2, EEFSEC, EEIG1, EEIG2, EEPD1, EFCAB12, EFCAB13, EFCAB5, EFEMP2, EFHC1,
EFL1, EFNA3, EFNA5, EFNB1, EFNB2, EFNB3, EFTUD2, EGFL6, EGFLAM, EGFR, EGLN2, EGLN3, EGR1, EHBP1, EHBP1L1, EHD2, EHD4, EHF, EHHADH, EHMT1, EHMT2, EI24, EIF1AD, EIF1B, EIF2AK1,
EIF2AK2, EIF2AK3, EIF2AK4, EIF2B1, EIF2D, EIF3B, EIF3F, EIF3H, EIF3J, EIF3L, EIF4A2, EIF4A3, EIF4B, EIF4E, EIF4E1B, EIF4E3, EIF4EBP1, EIF4ENIF1, EIF4G1, EIF4G2, EIF4G3, EIF4H, EIF5, EIF5A2, EIF5B,
EIF6, EIPR1, ELAC1, ELAC2, ELAVL1, ELF1, ELK3, ELK4, ELL2, ELMO2, ELMOD1, ELMOD2, ELOA, ELOB, ELOC, ELOVL1, ELOVL6, ELP1, EMC1, EMC10, EMC2, EMC3, EMC4, EMC7, EME2,
EMG1, EMID1, EMILIN1, EML1, EML2, EML3, EML4, EML5, EML6, EMP1, EMP3, EMX1, ENC1, ENGASE, ENHO, ENKD1, ENKUR, ENO3, ENOPH1, ENOX1, ENPP1, ENPP2, ENPP3, ENPP5, ENSA,
ENTPD4, ENTPD5, ENTPD6, ENTPD8, ENTR1, ENTREP3, EOGT, EP300, EP400, EPAS1, EPB41L1, EPB41L2, EPB41L4A, EPC2, EPHA4, EPHB2, EPHX1, EPM2A, EPN1, EPRS1, EPS15L1, EPS8, EPS8L1, EPS8L2, EPS8L3,
ERBB2, ERBB3, ERBIN, ERC1, ERCC1, ERCC3, ERCC4, ERCC6, ERCC8, ERGIC1, ERI1, ERI2, ERICH1, ERICH6, ERMAP, ERMN, ERO1A, ERO1B, ERVK3-1, ESF1, ESRP2, ESRRB, ESS2, ESYT1, ESYT2,
ETFB, ETFBKMT, ETFDH, ETFRF1, ETHE1, ETNK2, ETS1, ETS2, ETV3, ETV5, ETV6, EVA1A, EVA1C, EVC2, EVI5, EVI5L, EVL, EXD2, EXD3, EXO1, EXOC1, EXOC3, EXOC3L1, EXOC4, EXOC5,
EXOC6B, EXOC7, EXOSC1, EXOSC10, EXOSC3, EXOSC4, EXOSC7, EXOSC8, EXT2, EXTL1, EXTL2, EXTL3, EYA2, EYA4, EZH1, EZH2, F3, FA2H, FAABTP, FAAH, FAAP20, FADS1, FADS2, FADS3, FAF1,
FAHD2A, FAIM, FAIM2, FAM107B, FAM110A, FAM111A, FAM111B, FAM114A1, FAM114A2, FAM117A, FAM117B, FAM120A, FAM120AOS, FAM124A, FAM131A, FAM131C, FAM13A, FAM149B1, FAM161A, FAM162A, FAM167A, FAM168A, FAM169A, FAM171B, FAM174B,
FAM177A1, FAM180A, FAM181A, FAM182B, FAM184A, FAM184B, FAM185A, FAM187A, FAM193A, FAM20C, FAM217B, FAM219A, FAM221A, FAM221B, FAM222A, FAM222B, FAM227A, FAM227B, FAM228B, FAM229B, FAM3C, FAM43A, FAM47E, FAM53B, FAM76A,
FAM76B, FAM81A, FAM91A1, FAM9B, FANCC, FANCG, FANCM, FANK1, FARP1, FARP2, FASN, FASTK, FASTKD2, FASTKD4, FASTKD5, FAT1, FAT3, FAXC, FBF1, FBL, FBLN7, FBN1, FBN3, FBRS, FBXL12,
FBXL13, FBXL14, FBXL18, FBXL2, FBXL20, FBXL3, FBXL4, FBXL5, FBXL6, FBXL7, FBXL8, FBXL9P, FBXO10, FBXO2, FBXO21, FBXO24, FBXO27, FBXO31, FBXO33, FBXO34, FBXO36, FBXO38, FBXO4, FBXO45, FBXO46,
FBXO47, FBXO48, FBXO5, FBXO6, FBXO9, FBXW11, FBXW2, FBXW5, FBXW7, FBXW9, FCF1, FCGR2A, FCHO1, FCHSD1, FCRL5, FCRLA, FCSK, FDFT1, FDPS, FDXR, FEM1A, FEM1B, FERMT2, FERRY3, FEZ2,
FFAR4, FGD3, FGD4, FGD6, FGF5, FGF9, FGFR4, FGFRL1, FGGY, FH, FHDC1, FHIP1A, FHIP2A, FHIP2B, FHL1, FHL2, FHOD3, FIBP, FICD, FIGNL1, FIP1L1, FIS1, FITM2, FIZ1, FKBP10,
FKBP11, FKBP15, FKBP1A, FKBP4, FKBP7, FKBP9, FKRP, FLCN, FLI1, FLII, FLNB, FLNC, FLOT1, FLOT2, FLVCR1, FLVCR2, FLYWCH1, FLYWCH2, FMC1, FMN1, FMN2, FMNL1, FMNL3, FMO1, FMO4,
FN1, FNBP1L, FNBP4, FNDC3A, FNIP2, FNTA, FNTB, FOLR1, FOS, FOSB, FOSL1, FOSL2, FOXA1, FOXA3, FOXC2, FOXI3, FOXK1, FOXK2, FOXM1, FOXN3, FOXP1, FOXP4, FOXRED1, FOXRED2, FPGS,
FPGT, FPR1, FRG1, FRMD5, FRMD6, FRMD8, FRS2, FRS3, FRY, FRYL, FSD1L, FSTL1, FSTL3, FTCDNL1, FTH1, FTSJ1, FTSJ3, FUBP1, FUBP3, FUNDC1, FUZ, FXN, FXR2, FXYD5, FYN,
FYTTD1, FZD2, FZD3, FZD4, FZD6, FZD7, FZD8, FZD9, FZR1, G0S2, G2E3, G3BP1, G3BP2, G6PC3, GAA, GABARAPL2, GABBR1, GABRE, GAD1, GADD45B, GAK, GAL3ST1, GALK1, GALK2, GALNT1,
GALNT14, GALNT18, GALNT4, GALNT6, GALNT8, GALT, GAN, GANC, GAPDH, GAR1, GAREM1, GARIN2, GARIN5A, GARS1, GART, GAS2L1, GAS2L3, GASK1A, GATA2, GATA3, GATA5, GATAD2A, GATAD2B, GATB, GATC,
GATD1, GATM, GBA1, GBA2, GBE1, GCA, GCAT, GCFC2, GCGR, GCH1, GCLC, GCN1, GCNT1, GDA, GDAP1, GDAP2, GDE1, GDF11, GDF15, GDF5, GDF9, GDNF, GEM, GEMIN2, GEMIN5,
GEMIN7, GET1, GET3, GET4, GFAP, GFER, GFI1, GFI1B, GFM1, GFOD2, GFPT1, GGA1, GGA2, GGA3, GGCX, GGH, GGPS1, GGT1, GHR, GID4, GIN1, GINM1, GINS1, GINS2, GINS4,
GIPC1, GIPC2, GIPR, GIT1, GIT2, GJC1, GKAP1, GLB1, GLB1L, GLE1, GLG1, GLI1, GLI2, GLI3, GLI4, GLIPR1, GLIPR1L1, GLIPR1L2, GLIS1, GLIS2, GLIS3, GLMN, GLOD4, GLRB, GLRX5,
GLT8D1, GLT8D2, GLTP, GLUD1, GLYCTK, GLYR1, GM2A, GMFB, GMNC, GMPPA, GNA12, GNA13, GNAI1, GNAI2, GNAO1, GNAQ, GNAS, GNAT1, GNB2, GNB4, GNE, GNG2, GNG3, GNG4, GNG5,
GNL1, GNL3, GNMT, GNPDA1, GNPNAT1, GNPTAB, GNPTG, GNRHR, GOLGA1, GOLGA2, GOLIM4, GOLPH3L, GOLT1A, GON4L, GORAB, GORASP2, GOSR2, GOT2, GPA33, GPALPP1, GPAM, GPANK1, GPAT3, GPAT4, GPATCH4,
GPATCH8, GPBP1, GPBP1L1, GPC2, GPCPD1, GPD1L, GPD2, GPHN, GPHRA, GPI, GPN2, GPN3, GPR107, GPR108, GPR137, GPR146, GPR152, GPR161, GPR162, GPR17, GPR176, GPR180, GPR19, GPRC5A, GPRC5B,
GPRIN3, GPS1, GPSM2, GPSM3, GPT2, GPX4, GRAMD1A, GRAMD1C, GRAMD2A, GRB2, GREB1L, GRHL1, GRHL3, GRHPR, GRIA2, GRIA4, GRID2IP, GRIN1, GRIN3B, GRIP2, GRK2, GRK3, GRK4, GRK6, GRM4,
GRN, GRPEL1, GRSF1, GRWD1, GSAP, GSE1, GSG1, GSK3B, GSKIP, GSN, GSR, GSS, GSTK1, GSTM2, GSTM4, GSTM5, GSTO1, GSTP1, GSTZ1, GTF2A1, GTF2B, GTF2E2, GTF2F2, GTF2H1, GTF2H3,
GTF2H4, GTF2I, GTF3C1, GTF3C6, GTPBP1, GTPBP10, GTPBP2, GTPBP3, GTPBP4, GTSF1, GUCY1A1, GULP1, GUSB, GVQW3, GXYLT1, GXYLT2, GYS1, H1-3, H1-4, H2AC11, H2AC12, H2AC20, H2AX, H2AZ1, H2AZ2,
H2BC11, H2BC12, H2BC21, H2BC26, H2BC5, H2BC9, H3-3A, H4C1, H6PD, HACD1, HACD2, HACL1, HADHA, HADHB, HAND2, HAPLN2, HARBI1, HAS2, HAUS4, HAUS5, HAX1, HBE1, HBEGF, HBG2, HBP1,
HCN3, HDAC1, HDAC11, HDAC2, HDAC5, HDAC7, HDAC8, HDAC9, HDDC3, HDHD2, HDHD3, HDHD5, HDIP1, HDLBP, HEATR5A, HEATR5B, HECTD1, HECTD2, HECTD4, HECW1, HECW2, HEG1, HELLS, HELQ, HELZ,
HELZ2, HEMK1, HEMK2, HENMT1, HERC3, HERC5, HERC6, HERPUD1, HESX1, HEXA, HEXD, HEXIM1, HEXIM2, HEY1, HFM1, HGFAC, HGS, HGSNAT, HHAT, HIBADH, HIBCH, HIF1A, HIF1AN, HIGD1A, HIGD1B,
HIGD2B, HIKESHI, HINT2, HIPK1, HIPK3, HIPK4, HIRA, HJV, HK2, HLA-A, HLA-DMA, HLA-F, HLCS, HLF, HM13, HMCES, HMG20A, HMG20B, HMGA2, HMGB1, HMGB2, HMGCL, HMGCR, HMGCS1, HMGN2,
HMGN4, HMMR, HMOX2, HNRNPA2B1, HNRNPA3, HNRNPAB, HNRNPC, HNRNPDL, HNRNPF, HNRNPH1, HNRNPK, HNRNPL, HNRNPM, HNRNPU, HNRNPUL1, HOMER1, HOMER2, HOMER3, HOOK2, HOXA1, HOXA10, HOXA13, HOXA4, HOXA5, HOXA7,
HOXA9, HOXB2, HOXB3, HOXB5, HOXB6, HOXB7, HOXC10, HOXC4, HOXC8, HOXD3, HOXD8, HOXD9, HP1BP3, HPCAL1, HPGD, HPS1, HPS3, HPS4, HPS5, HPS6, HPSE, HRAS, HRH1, HRK, HROB,
HS1BP3, HS2ST1, HS3ST3B1, HS6ST1, HSBP1, HSD17B12, HSD17B14, HSD17B2, HSD17B4, HSDL1, HSF1, HSF2, HSP90AA1, HSP90AB1, HSP90B1, HSPA1A, HSPA1B, HSPA1L, HSPA6, HSPA8, HSPA9, HSPB6, HSPD1, HSPE1, HSPE1-MOB4,
HSPG2, HSPH1, HTATIP2, HTATSF1, HTD2, HTR7, HYAL2, HYDIN, HYI, HYKK, HYLS1, IAH1, IARS2, IBA57, ICA1L, ICAM3, ICE1, ICMT, ID1, ID2, ID4, IDH1, IDH3A, IDI1, IDNK,
IDUA, IER2, IER3, IFFO2, IFI16, IFI27L2, IFITM10, IFNAR1, IFNAR2, IFNGR2, IFNLR1, IFRD1, IFRD2, IFT140, IFT20, IFT25, IFT74, IFT80, IFTAP, IGDCC4, IGF1R, IGF2BP1, IGF2BP2, IGF2BP3, IGFALS,
IGFBP3, IGFBP4, IGFBP5, IGFBP7, IGHM, IGHMBP2, IGHV3OR15-7, IGKJ1, IGKJ2, IGKJ3, IGKJ4, IGKJ5, IGKV1-12, IGKV1-27, IGSF3, IGSF5, IGSF8, IGSF9, IKBIP, IKBKB, IKZF2, IKZF3, IKZF4, IL10RB, IL11,
IL11RA, IL12B, IL12RB2, IL15RA, IL16, IL17B, IL17RC, IL18, IL18R1, IL1R1, IL1RAP, IL21R, IL22RA1, IL23A, IL27RA, IL34, IL36RN, IL4I1, IL4R, IL5, IL6R, IL6ST, IL7R, ILF2, ILF3,
ILK, ILKAP, IMMT, IMP4, IMPA2, IMPACT, INF2, ING1, ING4, INHBA, INIP, INKA2, INO80, INO80D, INPP1, INPP4A, INPP4B, INPP5B, INPP5F, INPPL1, INSIG2, INSYN2B, INTS1, INTS10, INTS15,
INTS3, INTS4, INTS5, INTS6, INTS6L, IP6K1, IP6K2, IPO4, IPO7, IPO8, IQCE, IQCH, IQCM, IQSEC1, IQSEC2, IQUB, IRAG2, IRAK1, IREB2, IRF1, IRF2, IRF2BP2, IRF3, IRF7, IRS2,
IRX3, IRX5, ISCA1, ISCU, ISG20, ISG20L2, ISLR2, ISM1, IST1, ISY1, ITFG1, ITFG2, ITGA1, ITGA11, ITGA2, ITGA3, ITGA4, ITGA5, ITGA6, ITGA7, ITGA9, ITGAM, ITGAV, ITGB1BP1, ITGB2,
ITGB3, ITGB3BP, ITGB5, ITGB6, ITGB8, ITK, ITM2B, ITPA, ITPK1, ITPKA, ITPKC, ITPR1, ITPR2, ITPRID2, ITPRIP, ITPRIPL2, ITSN1, ITSN2, IVNS1ABP, IWS1, JADE1, JADE2, JAG1, JAGN1, JARID2,
JKAMP, JMJD1C, JMJD4, JMJD7, JMY, JPH1, JPH2, JPT1, JRK, JRKL, JTB, JUN, JUND, KALRN, KANK1, KANSL1, KANSL1L, KANSL3, KARS1, KAT14, KAT2A, KAT5, KAT6A, KAT8, KATNA1,
KATNAL1, KATNB1, KATNBL1, KATNIP, KAZALD1, KBTBD2, KBTBD3, KBTBD4, KBTBD7, KBTBD8, KCNA5, KCNA6, KCNB1, KCNC4, KCNE3, KCNG1, KCNH1, KCNH6, KCNIP4, KCNJ10, KCNJ14, KCNJ2, KCNK7, KCNN3, KCNN4,
KCNQ2, KCTD1, KCTD10, KCTD13, KCTD15, KCTD17, KCTD18, KCTD2, KCTD20, KCTD3, KCTD5, KCTD7, KCTD9, KDM1A, KDM2A, KDM2B, KDM3A, KDM3B, KDM4A, KDM4B, KDM4D, KDM5A, KDM5C, KDM6A, KDM7A,
KHDC1, KHDRBS1, KHDRBS3, KHK, KHSRP, KIAA0319, KIAA0319L, KIAA0513, KIAA0825, KIAA1328, KIAA1549, KIAA1586, KIAA1671, KIAA1755, KIAA1958, KICS2, KIF11, KIF12, KIF13B, KIF16B, KIF18A, KIF18B, KIF1B, KIF20B, KIF21A,
KIF27, KIF3A, KIF4B, KIF5A, KIF5C, KIF6, KIFAP3, KIFBP, KIFC2, KIFC3, KIN, KIRREL2, KIRREL3, KISS1R, KIZ, KLC2, KLC3, KLF10, KLF11, KLF15, KLF2, KLF4, KLF6, KLF7, KLHDC1,
KLHDC10, KLHDC2, KLHDC8B, KLHL10, KLHL12, KLHL17, KLHL21, KLHL23, KLHL26, KLHL27, KLHL28, KLHL33, KLHL36, KLHL40, KLHL42, KLHL5, KLLN, KLRF2, KLRK1, KMT2C, KMT2D, KMT2E, KNL1, KNTC1, KPNA1,
KPNA2, KPTN, KRABD2, KRI1, KRIT1, KRT18, KRT34, KRT5, KRT72, KRT80, KRTAP2-3, KRTAP2-4, KRTAP4-2, KRTAP4-8, KRTAP9-3, KRTAP9-8, KSR1, KTN1, KXD1, KY, KYAT1, L2HGDH, L3HYPDH, L3MBTL1, LACC1,
LACTB, LACTB2, LAG3, LAMA1, LAMA3, LAMA4, LAMA5, LAMB1, LAMC3, LAMP1, LAMP3, LAMTOR2, LANCL2, LAP3, LAPTM5, LARP4B, LARP6, LARS2, LASP1, LAYN, LCA5, LCA5L, LCE1E, LCE2A, LCOR,
LCORL, LCP1, LCP2, LDB2, LDHA, LDHB, LDLR, LDLRAD3, LEF1, LEKR1, LENG1, LEO1, LEPROTL1, LETM1, LETM2, LFNG, LGALS3BP, LGALS8, LGALSL, LGI2, LHB, LHFPL2, LHFPL6, LHX9, LIAS,
LIFR, LILRA1, LIMCH1, LIMD1, LIMD2, LIMK1, LIMK2, LIMS1, LIN37, LIN52, LIN54, LIN7B, LIN9, LINS1, LIPA, LIPT1, LLGL1, LMAN1, LMBR1, LMBR1L, LMBRD1, LMF1, LMLN, LMNA, LMNTD2,
LMO2, LMO4, LMO7, LMTK3, LNPEP, LNPK, LNX2, LOC400499, LOC730098, LONP2, LONRF1, LPAR3, LPCAT3, LPCAT4, LPGAT1, LPIN1, LPIN3, LPP, LRAT, LRATD1, LRBA, LRCH4, LRFN4, LRIG1, LRIG3,
LRP1, LRP10, LRP12, LRP3, LRP4, LRP5L, LRP6, LRP8, LRPPRC, LRRC14, LRRC2, LRRC20, LRRC23, LRRC27, LRRC28, LRRC37A3, LRRC37B, LRRC40, LRRC41, LRRC42, LRRC43, LRRC45, LRRC49, LRRC4C, LRRC56,
LRRC58, LRRC59, LRRC63, LRRC71, LRRC74B, LRRC75B, LRRC8A, LRRC8C, LRRC9, LRRCC1, LRRFIP1, LRRFIP2, LRRIQ3, LRRK2, LRRTM3, LRTOMT, LRWD1, LSM1, LSM11, LSM12, LSM14B, LSM2, LSM4, LSM5, LSM7,
LSMEM1, LSS, LTA4H, LTAP1, LTBP2, LTBP3, LTBP4, LTK, LTN1, LTO1, LUC7L3, LURAP1, LURAP1L, LUZP1, LVRN, LY6E, LY6G5C, LY6K, LY75, LYPD1, LYPD3, LYPD5, LYPD6, LYPD6B, LYPLA1,
LYPLA2, LYRM1, LYRM2, LYRM9, LYSET, LYSMD1, LYSMD2, LYSMD3, LYSMD4, LZIC, LZTS2, LZTS3, MACF1, MACIR, MACO1, MACROD1, MACROD2, MAD1L1, MAD2L1BP, MAD2L2, MADCAM1, MADD, MAFB, MAFF, MAFG,
MAFK, MAGI1, MAGIX, MAGT1, MAIP1, MAK16, MALSU1, MAML3, MAMSTR, MAN1A2, MAN1B1, MAN2A2, MAN2B1, MAN2C1, MANBA, MANBAL, MANF, MAP1LC3B, MAP1S, MAP2, MAP2K2, MAP2K3, MAP2K5, MAP3K10, MAP3K11,
MAP3K12, MAP3K2, MAP3K20, MAP3K3, MAP3K4, MAP3K5, MAP3K7, MAP3K7CL, MAP4, MAP4K2, MAP4K3, MAP4K4, MAP4K5, MAP7D1, MAP9, MAPK14, MAPK1IP1L, MAPK8, MAPK8IP2, MAPK8IP3, MAPKAP1, MAPKAPK2, MAPKAPK3, MAPKAPK5, MAPKBP1,
MAPRE1, MAPRE2, MAPT, MARCHF10, MARCHF2, MARCHF4, MARCHF5, MARCHF6, MARF1, MARK2, MARK3, MARK4, MARS1, MAST1, MAST2, MAST3, MAT2B, MATCAP1, MATCAP2, MATN2, MATN3, MATR3, MAZ, MBD2, MBD3,
MBD4, MBD6, MBLAC2, MBNL1, MBNL2, MBOAT1, MBOAT2, MBOAT7, MBTD1, MBTPS1, MBTPS2, MC3R, MCAT, MCC, MCCC1, MCEE, MCFD2, MCIDAS, MCL1, MCM10, MCM2, MCM3, MCM3AP, MCM4, MCM7,
MCM8, MCRIP2, MCU, MCUB, MDC1, MDFIC, MDGA1, MDK, MDN1, MDS2, ME3, MEAF6, MEAK7, MECP2, MECR, MED1, MED10, MED12L, MED13, MED13L, MED14, MED15, MED16, MED18, MED19,
MED20, MED22, MED23, MED24, MED28, MED29, MED30, MED6, MED8, MED9, MEF2B, MEF2D, MEGF8, MEI1, MEIG1, MEIOB, MEIOSIN, MEIS2, MEIS3, MELK, MEMO1, MEPCE, MEPE, METAP1D, METAP2,
METRNL, METTL1, METTL13, METTL14, METTL15, METTL16, METTL21A, METTL22, METTL25B, METTL26, METTL2B, METTL5, METTL6, METTL9, MEX3A, MFAP2, MFAP3, MFAP3L, MFAP4, MFGE8, MFHAS1, MFN1, MFN2, MFNG, MFSD1,
MFSD11, MFSD2B, MGAT1, MGAT2, MGAT4A, MGAT4B, MGAT5B, MGLL, MGME1, MGP, MGRN1, MIA2, MIB1, MIB2, MICAL2, MICAL3, MICALL1, MICALL2, MICB, MICOS10, MICOS10-NBL1, MICU2, MIDEAS, MIDN, MIEF1,
MIEF2, MIEN1, MIER1, MIGA1, MIGA2, MINAR1, MINDY1, MINDY4, MINPP1, MIOS, MIPOL1, MIR1915HG, MIS18A, MIS18BP1, MISFA, MISO1, MISP3, MITD1, MIX23, MKKS, MKLN1, MKNK1, MKRN2, MKS1, MLLT1,
MLLT10, MLLT11, MLLT3, MLLT6, MLPH, MLST8, MLXIPL, MMAB, MMD, MME, MMP11, MMP15, MMP16, MMP17, MMP2, MMP24OS, MMP28, MMP3, MMRN1, MMS19, MMUT, MND1, MNMIP1, MNT, MOAP1,
MOB1A, MOB3C, MOB4, MOCS1, MOGS, MOK, MORC3, MORF4L1, MORF4L2, MORN1, MORN5, MOS, MOSMO, MOSPD2, MOXD1, MPC2, MPDU1, MPDZ, MPG, MPHOSPH6, MPHOSPH9, MPIG6B, MPLKIP, MPND, MPP2,
MPRIP, MPZL1, MPZL3, MRC2, MRE11, MRFAP1, MRGBP, MRGPRX1, MRM2, MRM3, MRNIP, MROH1, MROH6, MROH8, MRPL1, MRPL10, MRPL11, MRPL18, MRPL19, MRPL2, MRPL21, MRPL3, MRPL30, MRPL34, MRPL35,
MRPL36, MRPL38, MRPL39, MRPL4, MRPL40, MRPL44, MRPL47, MRPL50, MRPL51, MRPL55, MRPL58, MRPS18B, MRPS18C, MRPS2, MRPS24, MRPS31, MRPS34, MRPS5, MRPS6, MRPS9, MRTFA, MRTFB, MRTO4, MSANTD2, MSANTD3,
MSANTD4, MSH3, MSH5, MSH6, MSI1, MSI2, MSL1, MSL2, MSLNL, MSRA, MSRB2, MSRB3, MT1E, MT1F, MT1X, MT2A, MT4, MTA2, MTCH1, MTCH2, MTCL1, MTDH, MTERF1, MTERF2, MTERF3,
MTERF4, MTF1, MTF2, MTFR1, MTFR1L, MTFR2, MTG2, MTHFD1, MTHFD2L, MTHFR, MTHFS, MTHFSD, MTIF2, MTIF3, MTMR2, MTMR4, MTMR8, MTMR9, MTNAP1, MTOR, MTR, MTREX, MTRF1, MTRFR, MTRNR2L8
